Organism: Rattus norvegicus
Source: miEAA, GO Annotations indirect mature

microRNAs (7):
- rno-miR-124-3p
- rno-miR-133a-5p
- rno-miR-141-3p
- rno-miR-221-3p
- rno-miR-222-3p
- rno-miR-34a-3p
- rno-miR-34a-5p

microRNA set: regulation of cell migration (GO:0030334)
